Gene list: positive regulation of synaptic transmission (GO:0050806)
Species: Caenorhabditis elegans
Database: WormEnrichr library Coexpression Predicted GO Biological Process 2018
Set type: genes predicted for the term from their co-expression with genes already linked to it

Genes (200):
aat-5, abts-3, acr-12, acr-19, acr-2, acy-1, acy-2, aex-3, aex-6, amt-2, amt-3, avr-14, bug-1, cab-1, cal-4, camt-1, cat-1, ccb-1, cccp-1, cdk-14, cdka-1, cdkl-1, ceh-24, cfi-1, cha-1,
che-12, cho-1, cka-2, ckk-1, ckr-2, clip-1, cmk-1, cpna-4, cpna-5, cwp-5, daf-37, daf-5, dgk-1, dop-1, dop-2, dop-3, dop-5, dop-6, dyc-1, dyn-1, eat-4, egl-10, egl-19, egl-2, egl-21,
egl-36, egl-47, egl-8, F10E7.9, F21D12.3, F54C9.7, flp-1, flp-18, flp-9, frm-3, gar-1, gar-2, gar-3, gbb-1, gbb-2, gcy-15, gcy-8, glc-3, glr-1, glr-3, glr-5, gnrr-4, gpa-14, gpa-2, gpa-3,
gpa-7, gpcp-1, grk-2, hif-1, ida-1, irk-1, jnk-1, jph-1, K09E9.4, kcc-2, kcnl-2, kin-1, kin-29, klu-1, kvs-1, lad-2, lgc-30, lgc-38, lgc-39, lgc-41, lgc-46, lgc-56, lgc-57, lgc-58, lin-14,
lite-1, lron-14, M03C11.1, madd-4, mapk-15, marc-5, mec-1, mec-18, mec-2, mec-4, mec-7, mec-9, mgl-2, mgl-3, nca-2, ncx-4, nlp-14, npr-16, npr-18, npr-27, npr-3, olrn-1, pag-3, pde-1, pde-3,
pde-4, pdfr-1, plc-1, plx-2, ptl-1, ptp-3, qui-1, rab-3, rab-37, rbf-1, rga-6, rgs-3, rimb-1, sad-1, sbt-1, scd-2, ser-2, ser-7, slo-1, snet-1, sng-1, snn-1, snt-1, snt-3, snt-4,
snt-7, sol-1, sta-1, sulp-1, syd-1, tag-180, tax-6, tbc-16, tbc-18, tbc-8, tmc-1, tom-1, tpa-1, trk-1, trp-1, trp-2, twk-17, twk-29, twk-39, twk-43, tyra-2, tyra-3, ubc-17, ubc-21, unc-10,
unc-103, unc-104, unc-13, unc-14, unc-16, unc-17, unc-18, unc-2, unc-25, unc-31, unc-36, unc-41, unc-43, unc-47, unc-49, unc-58, unc-64, unc-7, unc-73, unc-77, unc-79, unc-80, unc-9, zag-1, zfh-2
